Aurora kinase family (AURK)
Homo sapiens, HGNC gene groups

The aurora kinases (AURKs) comprise an evolutionarily conserved family of serine/threonine kinases involved in mitosis and meiosis. References: PMID:28359584, PMID:30250494.

Identifier: HGNC group 3413

Members (3):
- AURKA (aurora kinase A)
- AURKB (aurora kinase B)
- AURKC (aurora kinase C)
